# cellular response to lithium ion

Organism: Macaca mulatta
Source: Gene Ontology annotations
Aspect: biological process
Evidence codes: IBA biological aspect of ancestor; IEA electronic annotation

Any process that results in a change in state or activity of a cell (in terms of movement, secretion, enzyme production, gene expression, etc.) as a result of a lithium (Li+) ion stimulus.

Genes annotated directly (4):
- ADCY7 (adenylate cyclase 7): involved in, IEA
- CDH1 (cadherin 1): involved in, IEA
- SLC13A2 (solute carrier family 13 member 2): involved in, IBA; IEA
- SLC13A5 (solute carrier family 13 member 5): involved in, IEA

Identifier: GO:0071285
Parent terms: is a response to lithium ion; is a cellular response to metal ion
